Disease: normophosphatemic familial tumoral calcinosis
Species: Homo sapiens
Database: Alliance of Genome Resources disease annotations
Description: A calcinosis that is characterized by massive periarticular, and seldom visceral, deposition of calcified tumors.
Identifier: DOID:0080170
Synonyms: NFTC; tumoral calcinosis with normophosphatemia
Parent terms: is a calcinosis
Evidence codes: IAGP association of genotype and phenotype; IEA electronic annotation

Associated genes (2):
- SAMD9 (sterile alpha motif domain containing 9): implicated, IAGP
- SAMD9L (sterile alpha motif domain containing 9 like): implicated via orthology, IEA based on Samd9l (Mmu)
